GO term: fatty acyl-[ACP] hydrolase activity
Species: Drosophila melanogaster
Database: Gene Ontology annotations
Description: Catalysis of the reaction: a fatty acyl-[ACP] + H2O = a fatty acid + H+ + holo-[acyl-carrier protein].
Identifier: GO:0016297
Synonyms: acyl-[acyl-carrier protein] hydrolase activity; acyl-[acyl-carrier-protein] hydrolase activity; acyl-ACP hydrolase activity; acyl-ACP thioesterase activity
Parent terms: is a thiolester hydrolase activity
Aspect: molecular function
Evidence codes: IEA electronic annotation

Genes annotated directly (3):
- FASN2 (Fatty acid synthase 2): enables, IEA
- FASN1 (Fatty acid synthase 1): enables, IEA
- FASN3 (Fatty acid synthase 3): enables, IEA
